Organism: Gallus gallus
Source: Gene Ontology annotations
Aspect: biological process
Evidence codes: IBA biological aspect of ancestor; IEA electronic annotation; ISA sequence alignment; ISS sequence or structural similarity

Genes annotated directly (3):
- TGFB2 (transforming growth factor beta 2): involved in, ISA PMID:10401723
- PTPN11 (protein tyrosine phosphatase non-receptor type 11): involved in, ISS
- NELL1 (neural EGFL like 1): involved in, IBA

Genes annotated directly: involved in, IEA (4):
- CCN3 (cellular communication network factor 3)
- SOX11 (SRY-box 11)
- ZBTB32 (zinc finger and BTB domain containing 32)
- BMPR2 (bone morphogenetic protein receptor type 2)

Further genes annotated to more specific terms (16):
FZD9, PKDCCA, BMPR1A, BMP2, BMPR1B, OSR1, TMEM119, BMP6, KL, BMP4, CYR61, ATVR1, BMP7, FBN2, PTH, ANO6

GO term: positive regulation of ossification
Any process that activates or increases the frequency, rate or extent of ossification, the formation of bone or of a bony substance or the conversion of fibrous tissue or of cartilage into bone or a bony substance.
Identifier: GO:0045778
Synonyms: positive regulation of bone biosynthesis; positive regulation of bone formation; up regulation of ossification; up-regulation of ossification; upregulation of ossification
Parent terms: is a regulation of ossification; is a positive regulation of multicellular organismal process
Regulates: positively regulates ossification
Child terms with annotated genes: positive regulation of bone mineralization (18)
